# arthrogryposis, renal dysfunction, and cholestasis 1

Organism: Homo sapiens
Source: GenCC gene-disease validity submissions

Genes (1):
- VPS33B (VPS33B late endosome and lysosome associated): definitive (autosomal recessive, ClinGen) PMID:15052268 PMID:18853461; strong (autosomal recessive, Labcorp Genetics (formerly Invitae)) PMID:15052268 PMID:16896922; definitive (autosomal recessive, G2P); strong (autosomal recessive, PanelApp Australia) PMID:15052268 PMID:24415890

Identifier: MONDO:0008822
